# premature ejaculation

Organism: Rattus norvegicus
Source: Rat Genome Database disease ontology annotations
Evidence codes: IEP expression pattern

The emission of SEMEN and seminal fluid during the act of preparation for sexual intercourse, i.e. before there is penetration, or shortly after penetration.

Genes annotated directly (2):
- Bdnf (brain-derived neurotrophic factor): IEP PMID:34384732
- Tph2 (tryptophan hydroxylase 2): IEP PMID:34384732 | treatment, IEP PMID:34874128

Identifier: DOID:13709
Synonyms: Ejaculatio Praecox; Premature Ejaculations
Parent terms: is a psychosexual disorder; is a sexual dysfunction
